Organism: Macaca mulatta
Source: Gene Ontology annotations
Aspect: biological process
Evidence codes: IEA electronic annotation

Genes annotated directly (1):
- ABCA3 (ATP binding cassette subfamily A member 3): involved in, IEA

GO term: positive regulation of protein homooligomerization
Any process that activates or increases the frequency, rate or extent of protein homooligomerization.
Identifier: GO:0032464
Synonyms: up regulation of protein homooligomerization; up-regulation of protein homooligomerization; upregulation of protein homooligomerization
Parent terms: is a positive regulation of protein oligomerization; is a regulation of protein homooligomerization
Regulates: positively regulates protein homooligomerization
